# Elevated total serum tryptase

Organism: Homo sapiens
Source: Human Phenotype Ontology gene annotations

An abnormally elevated concentration of total tryptase (alpha and beta tryptase) in the blood circulation.

Genes with this phenotype in their diseases (6):
- ASXL1 (ASXL transcriptional regulator 1): Aggressive systemic mastocytosis (ORPHA:98850, frequent); Systemic mastocytosis with associated hematologic neoplasm (ORPHA:98849, very frequent)
- TET2 (tet methylcytosine dioxygenase 2): Aggressive systemic mastocytosis (ORPHA:98850, frequent); Systemic mastocytosis with associated hematologic neoplasm (ORPHA:98849, very frequent)
- SRSF2 (serine and arginine rich splicing factor 2): Aggressive systemic mastocytosis (ORPHA:98850, frequent); Systemic mastocytosis with associated hematologic neoplasm (ORPHA:98849, very frequent)
- CBL (Cbl proto-oncogene): Aggressive systemic mastocytosis (ORPHA:98850, frequent)
- KIT (KIT proto-oncogene, receptor tyrosine kinase): Systemic mastocytosis with associated hematologic neoplasm (ORPHA:98849, very frequent); Cutaneous mastocytoma (ORPHA:79455, occasional)
- RUNX1 (RUNX family transcription factor 1): Aggressive systemic mastocytosis (ORPHA:98850, frequent)

Identifier: HP:0031901
Parent terms: is a Abnormal circulating enzyme concentration or activity
